MP_ENOPHTHALMOS
Mus musculus, MSigDB 2026.2.Mm, Mammalian Phenotype Ontology

recession of the eyeball within the orbit

Exact source: MP:0006198

Members (10):
- Col2a1 (collagen, type II, alpha 1)
- Dst (dystonin)
- Dvl3 (dishevelled segment polarity protein 3)
- Hesx1 (homeobox gene expressed in ES cells)
- Inhba (inhibin beta-A)
- L1cam (L1 cell adhesion molecule)
- Mks1 (MKS transition zone complex subunit 1)
- Nrtn (neurturin)
- Pitx2 (paired-like homeodomain transcription factor 2)
- Slc39a13 (solute carrier family 39 (metal ion transporter), member 13)
